Set: retina layer formation (GO:0010842)
Species: Danio rerio
Database: FishEnrichr library GO Biological Process GeneRIF Predicted zscore
Set type: genes predicted for the term from their co-expression with genes already linked to it

Genes (91):
actl6a, ajuba, akap12b, alcamb, amotl2a, arf1, aspm, boc, cad, ccnd1, cdkn1ca, cdt1, cemip2, cers2b, chd7, cldn5a, ctcf, ddx39ab, dla, dld, dtl, dvl2, efnb2b, elavl1a, epha4a,
ephb4a, ephb4b, esco2, etsrp, ezh2, fbl, fbn3, fermt2, fgfr1a, foxd3, frem1b, fzd7a, gli1, gli2a, gli2b, gpc4, greb1, gspt1l, has2, hcfc1a, hdac1, hmcn2, hoxd4a, id1, igf2bp1,
kdm6ba, lamb1a, meis3, mych, ncaph, notch3, nucleolin, pard6gb, pax7b, pcna, pip5k1aa, plin6, pou5f3, prpf8, rac1a, racgap1, rad21a, rarab, ror2, ryk, sae1, sall4, slc16a1b, smarca4a, smo,
snai1a, snu13b, sox19a, sox7, ssrp1a, tbx16, tcf3a, tdgf1, tfap2a, tnpo2a, top2a, ttk, vangl2, wee1, yap1, zbtb16a
